# coagulation

Organism: Macaca mulatta
Source: Gene Ontology annotations
Aspect: biological process
Evidence codes: IEA electronic annotation

The process in which a fluid solution, or part of it, changes into a solid or semisolid mass.

Genes annotated directly (2):
- A0A5F8AN13: involved in, IEA
- SEMG2 (semenogelin 2): involved in, IEA

Further genes annotated to more specific terms (90):
- ADRA2A (adrenoceptor alpha 2A)
- ADRA2B (adrenoceptor alpha 2B)
- ADRA2C (adrenoceptor alpha 2C)
- ANGPT1 (angiopoietin 1)
- ANGPT2 (angiopoietin 2)
- ANGPT4 (angiopoietin 4)
- ANGPTL1 (angiopoietin like 1)
- ANGPTL2 (angiopoietin like 2)
- ANGPTL3 (angiopoietin like 3)
- ANGPTL4 (angiopoietin like 4)
- ANGPTL6 (angiopoietin like 6)
- ANGPTL7 (angiopoietin like 7)
- ANO6 (anoctamin 6)
- APOH (apolipoprotein H)
- AXL (AXL receptor tyrosine kinase)
- BEND7 (BEN domain containing 7)
- BLOC1S3 (biogenesis of lysosomal organelles complex 1 subunit 3)
- BLOC1S4 (biogenesis of lysosomal organelles complex 1 subunit 4)
- CD40LG (CD40 ligand)
- CTSG (cathepsin G)
- DGKA (diacylglycerol kinase alpha)
- DGKB (diacylglycerol kinase beta)
- DGKD (diacylglycerol kinase delta)
- DGKE (diacylglycerol kinase epsilon)
- DGKG (diacylglycerol kinase gamma)
- DGKH (diacylglycerol kinase eta)
- DGKI (diacylglycerol kinase iota)
- DGKK (diacylglycerol kinase kappa)
- DGKQ (diacylglycerol kinase theta)
- DGKZ (diacylglycerol kinase zeta)
- F10 (coagulation factor X)
- F11 (coagulation factor XI)
- F12 (coagulation factor XII)
- F13A1 (coagulation factor XIII A chain)
- F13B (coagulation factor XIII B chain)
- F2 (coagulation factor II, thrombin)
- F2R (coagulation factor II thrombin receptor)
- F2RL1 (F2R like trypsin receptor 1)
- F2RL2 (coagulation factor II thrombin receptor like 2)
- F2RL3 (F2R like thrombin or trypsin receptor 3)
- F3 (coagulation factor III, tissue factor)
- F5 (coagulation factor V)
- F7 (coagulation factor VII)
- F8 (coagulation factor VIII)
- F9 (coagulation factor IX)
- FBLN1 (fibulin 1)
- FERMT3 (FERM domain containing kindlin 3)
- FGA (fibrinogen alpha chain)
- FGB (fibrinogen beta chain)
- FGG (fibrinogen gamma chain)
- FGL1 (fibrinogen like 1)
- FN1 (fibronectin 1)
- GATA1 (GATA binding protein 1)
- GP1BA (glycoprotein Ib platelet subunit alpha)
- GP1BB (glycoprotein Ib platelet subunit beta)
- GP5 (glycoprotein V platelet)
- GP9 (glycoprotein IX platelet)
- HGFAC (HGF activator)
- HRG (histidine rich glycoprotein)
- ITGB3 (integrin subunit beta 3)
- ITPR3 (inositol 1,4,5-trisphosphate receptor type 3)
- LOC694289
- MMRN1 (multimerin 1)
- MPIG6B (megakaryocyte and platelet inhibitory receptor G6b)
- P2RY1 (purinergic receptor P2Y1)
- P2RY12 (purinergic receptor P2Y12)
- PDGFRA (platelet derived growth factor receptor alpha)
- PEAR1 (platelet endothelial aggregation receptor 1)
- PF4 (platelet factor 4)
- PPIA (peptidylprolyl isomerase A)
- PROC (protein C, inactivator of coagulation factors Va and VIIIa)
- PROZ (protein Z, vitamin K dependent plasma glycoprotein)
- RAP2B (RAP2B, member of RAS oncogene family)
- RASA3 (RAS p21 protein activator 3)
- SERPINA10 (serpin family A member 10)
- SERPIND1 (serpin family D member 1)
- SLC6A4 (solute carrier family 6 member 4)
- STXBP1 (syntaxin binding protein 1)
- STXBP3 (syntaxin binding protein 3)
- THBD (thrombomodulin)
- THBS1 (thrombospondin 1)
- TREML1 (triggering receptor expressed on myeloid cells like 1)
- TUBB1 (tubulin beta 1 class VI)
- TYRO3 (TYRO3 protein tyrosine kinase)
- UBASH3B (ubiquitin associated and SH3 domain containing B)
- VAV1 (vav guanine nucleotide exchange factor 1)
- VAV2 (vav guanine nucleotide exchange factor 2)
- VAV3 (vav guanine nucleotide exchange factor 3)
- VKORC1 (vitamin K epoxide reductase complex subunit 1)
- VWF (von Willebrand factor)

Identifier: GO:0050817
Synonyms: clotting
Parent terms: is a multicellular organismal process
Child terms with annotated genes: blood coagulation (90)
